Elk4 (ETS transcription factor ELK4)
Mus musculus, TransmiR v3, ChIP-seq

Level 1: binding at a predicted promoter (4):
mmu-mir-146b mmu-mir-6236 mmu-mir-7002 mmu-mir-702

Level 2: binding at a promoter supported by high-throughput data (4):
- mmu-mir-5621
- mmu-mir-686
- mmu-mir-6970
- mmu-mir-6971
